ZNF337 (zinc finger protein 337)
Homo sapiens, ChEA3 tissue library, fibroblast

Content: genes co-expressed with the factor in samples of this tissue

Co-expressed genes (300):
SEPTIN2P1, RP11-666A8.11, RP11-715F3.1, RP11-702C7.2, RPL37P4, HIPK4, RP11-263C16.2, RPL35AP35, RHOQP3, MTND2P8, MTCO1P3, CDK8, RPS26P43, FIZ1, CTC-498M16.3, BYSL, NUB1, RP13-279N23.2, HMGB1P41, H3P36, RP11-497K15.1, RP11-4M23.4, PTMAP1, AC005336.5, OSER1,
RP11-490D19.8, TATDN1, MTCYBP7, PSMC1P5, MTCYBP16, ZZZ3, DTD2, RP5-1099C19.2, MTCO1P14, SNRNP48, POLRMTP1, EEF1A1P20, LSM6P2, RP11-410L14.1, CDKN2D, MTCO2P2, MTCO1P18, RHOQP2, GOLGA6L1, CTD-3066C23.1, ITGAE, RP5-1189B24.1, OTUD4P1, MINDY2, SLFN12,
RP1-206D15.5, RPL5P32, PCDH8P1, MPRIPP1, MT1B, RPL23P11, RPL5P11, RPL29P7, RP11-255B23.1, HMGB1P27, MTCO3P27, RP11-420A21.1, RP11-563H6.1, NAPG, ATP11C, ELF5, RP11-218F4.2, EPOR, RP11-352E6.2, RP11-809N8.5, PLA2G15, RP11-81B10.2, PTMAP2, RP3-403A15.1, VDAC3P1,
AC016142.1, AC104981.1, AL133335.1, PDCD6, RP11-267J23.4, ID4, RP11-200A13.2, ZCCHC3, RPL12P17, AC079776.4, GADD45A, CNOT2, ASIC1, DLK2, ARL8B, RPL7AP8, COG2, RP11-718B12.5, PMM2, GDPD4, MOB2, C12orf71, RP11-359M6.2, SRBD1, ZXDB,
MTND5P12, RP9, AC006335.11, AC013262.1, RGL2, RP11-459A10.1, MYBBP1A, HDAC11, AC087650.1, FPR2, OCIAD1, RP11-829H16.2, UNC93B1, RPS20P14, AC055733.1, MAPK12, MT1L, RPL18AP15, RP11-846F4.6, C3orf49, EFCAB13, DNAH14, RP11-83J16.3, POLRMT, MT1P3,
LETM2, RP11-444J21.2, RP11-334A14.2, RANBP9, MTND5P14, ODAD3, RP11-7F17.1, ALDOAP2, MTATP8P2, DCD, CTC-287O8.1, ANKRD40, KDM8, PRKD1, CTD-2501B8.1, FMC1, MICB, PIN4P1, AC007163.1, RPL32P31, RP11-1113L8.6, FIP1L1, SCOCP1, RPL12P21, RPL12P44,
NPM1P35, AC109829.2, AL137860.1, RP11-193E15.4, ZNF827, ENDOV, RP11-181C21.4, MTND2P24, DKC1, TTC5, NPM1P13, CH507-9B2.5, TMF1, RPL21P111, SHCBP1L, MCM3AP, EIF2A, CCDC13, IGHVII-23-1, DYNLT2B, ZWINT, RPL5P3, AC012493.1, RNASEH2A, RP11-190C22.1,
TRIM23, ZNF593, PRDM9, VSX1, TUT1, POM121L7P, RP4-796I17.5, NDN, TSPAN19, USP9YP4, RP11-941H19.1, MTCO1P24, RP11-497H16.7, RP1-278E11.3, BEX1, APOBEC3D, PIWIL1, BIN2, MNT, RP11-57C19.2, TTF2, KLHDC2, COA8, SLC44A4, MTRNR2L5,
RPL5P8, HMGB1P31, AOC1, BTG3, STX1A, PEX11G, MT1A, ATP5MGL, RPL35AP32, TRIM5, C2orf42, NDUFC1, MTATP6P2, WHAMM, MPHOSPH8, RP11-534L20.4, JAGN1, C3AR1, CUTA, RPL10AP1, MYL12AP1, RP11-120J4.1, AC069542.1, ITPKB, AC066615.1,
CDA, VPS29, FCHO1, CYSRT1, BCKDHA, RP11-169K16.8, RP11-65E22.2, ATRIP, NEUROD2, EIF4EBP2, SUGT1, ROM1, ABO, MTND4P35, RP11-452G18.2, MTATP8P1, SIRT6, ANKS1B, ANKRD65, RPL7P48, ADTRP, TPRA1, RP5-1174J21.1, NPM1P40, ZFY,
URB2, ATP1B1P1, RP11-383G6.4, MROH7-TTC4, RP11-157G21.2, CD96, KHDC1L, DYNLL1, EEF1B2P1, FGF22, CPHL1P, RSPH10B, RSPH10B2, CTD-2666L21.3, TMEM201, FAM221B, RPL23P2, RP11-578F21.1, RPL12P13, CTD-2521M24.13, CIBAR2, ERH, RP11-834C11.7, RBFA, GTF2IRD2P1,
ADD3, RP3-499B10.3, RNF41, RP11-212F11.1, CPTP, TBX5, RP11-23J18.1, FAM86EP, PIN4, GOLGA2P10, RPSAP61, MRAP, SUPT5H, RPS19BP1, NDUFB4P11, OR7E94P, C2orf80, AC008759.1, SGSM1, GARIN2, NOTO, RP11-254B13.4, BEST2, RPL13AP7, NUBP2
